Organism: Escherichia coli K-12
Source: Gene Ontology annotations
Aspect: biological process
Evidence codes: IBA biological aspect of ancestor; IDA direct assay; IEA electronic annotation; IGI genetic interaction; IMP mutant phenotype

Genes annotated directly (5):
- nrdE (ribonucleoside-diphosphate reductase 2 subunit alpha): acts upstream of or within, IGI with nrdA, nrdB PMID:7809142 | involved in, IEA; IBA
- nrdB (ribonucleoside-diphosphate reductase 1 subunit beta): acts upstream of or within, IDA PMID:13973714 | involved in, IEA
- grxA (reduced glutaredoxin 1): acts upstream of or within, IMP PMID:3275617
- nrdA (ribonucleoside-diphosphate reductase 1 subunit alpha): acts upstream of or within, IDA PMID:13973714 | involved in, IEA; IBA
- nrdF (ribonucleoside-diphosphate reductase 2 subunit beta): acts upstream of or within, IGI with nrdA, nrdB PMID:7809142 | involved in, IEA

GO term: deoxyribonucleotide biosynthetic process
The chemical reactions and pathways resulting in the formation of a deoxyribonucleotide, a compound consisting of deoxyribonucleoside (a base linked to a deoxyribose sugar) esterified with a phosphate group at either the 3' or 5'-hydroxyl group of the sugar.
Identifier: GO:0009263
Synonyms: deoxyribonucleotide anabolism; deoxyribonucleotide biosynthesis; deoxyribonucleotide formation; deoxyribonucleotide synthesis
Parent terms: is a biosynthetic process; is a deoxyribonucleotide metabolic process
